Gene list: portal
Species: Homo sapiens
Database: Harmonizome dataset GeneRIF Biological Term Annotations
Set type: biological term
Association: gene-biological term associations from literature-supported statements describing functions of genes
Measurement: association by literature curation

Genes (90):
ACE, ADAMTS13, ADRB2, ANGPT2, APOA5, AQP1, BBC3, BMPR2, CCL22, CCN2, CD14, CD1A, CD1D, CD209, CD4, CRP, CTH, CTNNB1, CX3CR1, CXCL8, CXCR3, CXCR4, CYP2C9, DDAH2, EDN1,
EFNB2, ELN, ENTPD2, EPAS1, EPCAM, EPHA2, EZH2, F2, F5, F7, F8, FASN, FGG, FNDC5, FOXP3, GCK, HEPH, HGF, HMOX1, HSD11B1, IFNL3, IL2RA, IL6, IL7R, INS,
ITGB3, JAK2, KISS1, LRAT, MIR34A, MMP9, MTHFR, NAMPT, NDRG1, NGFR, NOS1, NOS3, NR1H4, NT5E, PDCD1, PIK3R1, PROK1, PTAFR, RBP1, SERPINA1, SERPINB2, SERPINC1, SERPINE1, SLC30A1, SPP1,
TGFB1, TIMP1, TLR7, TNF, TNFRSF1A, UBE2C, UTS2, UTS2B, UTS2R, VASH1, VEGFA, VEGFD, VKORC1, VWF, XDH
